cellular response to stress
Candida tropicalis MYA-3404, Gene Ontology annotations

Any process that results in a change in state or activity of a cell (in terms of movement, secretion, enzyme production, gene expression, etc.) as a result of a stimulus indicating the organism is under stress. The stress is usually, but not necessarily, exogenous (e.g. temperature, humidity, ionizing radiation).

Identifier: GO:0033554
Parent terms: is a response to stress; is a cellular response to stimulus
Child terms with annotated genes: DNA damage response (101); cellular response to starvation (202); regulation of mRNA stability involved in response to stress (2); stress-activated protein kinase signaling cascade (4); cellular response to heat (46); response to endoplasmic reticulum stress (11); cellular response to topologically incorrect protein (3); cellular response to chemical stress (98); cellular response to cold (3); cellular response to hypoxia (2); cellular stress response to acid chemical (1)
Aspect: biological process
Further genes annotated only to more specific terms: 401
Evidence codes: IEA electronic annotation

Genes annotated directly: acts upstream of or within, IEA (19):
- HAC1 (transcription factor)
- HOG1 (mitogen-activated protein kinase)
- ESA1 (NuA4 histone acetyltransferase complex catalytic subunit)
- TPK1 (cAMP-dependent protein kinase catalytic subunit TPK1)
- BCR1 (transcription factor BCR1)
- VPS51 (Vps51p)
- UBI4 (ubiquitin)
- RCN1 (Rcn1p)
- SMT3 (SUMO family protein)
- CTRG_02226 (peroxiredoxin)
- FCR3 (Fcr3p)
- YCK2 (serine/threonine protein kinase)
- CTRG_04858 (uncharacterized protein)
- SKO1 (Sko1p)
- PKC1 (protein kinase C)
- TPK2 (cAMP-dependent protein kinase catalytic subunit)
- YAF9 (Yaf9p)
- TPS1 (alpha,alpha-trehalose-phosphate synthase (UDP-forming) TPS1)
- MED16 (Med16p)
